conjugation with cellular fusion
Candidozyma auris, Gene Ontology annotations

A conjugation process that results in the union of cellular and genetic information from compatible mating types. An example of this process is found in Saccharomyces cerevisiae.

Identifier: GO:0000747
Parent terms: is a sexual reproduction
Child terms with annotated genes: karyogamy involved in conjugation with cellular fusion (2); nuclear migration involved in conjugation with cellular fusion (1); cytogamy (6); pheromone response MAPK cascade (4); mating projection tip cell wall disassembly (3)
Aspect: biological process
Evidence codes: IEA electronic annotation

Genes annotated directly: acts upstream of or within, IEA (6):
- CDC25
- B9J08_001031
- B9J08_004648
- RAS1 (Ras family GTPase RAS1)
- B9J08_000067
- B9J08_002544

Further genes annotated to more specific terms (13):
- B9J08_002337
- B9J08_001082
- B9J08_000722
- B9J08_004241
- B9J08_000587
- B9J08_003480
- CJI97_000723
- B9J08_005083
- B9J08_002109
- B9J08_002203
- XOG1 (glucan 1,3-beta-glucosidase)
- B9J08_000492
- B9J08_003387
